# cryptosporidiosis

Organism: Mus musculus
Source: Alliance of Genome Resources disease annotations
Evidence codes: IEA electronic annotation

A coccidiosis that involves a parasitic protozoan infection of the intestine of humans and a wide range of animals caused by Cryptosporidium species, through contaminated water and food, The symptoms include watery diarrhea, dehydration, weight loss, abdominal pain, fever, nausea and vomiting. Cryptosporidium infections have also been found in other digestive tract organs, the lungs, and conjunctiva. Immunocompromised persons are at greater risk of developing the infection.

Associated genes (1):
- Mbl2 (mannose-binding lectin (protein C) 2): implicated via orthology, IEA based on MBL2 (Hsa)

Identifier: DOID:1733
Synonyms: cryptosporidial gastroenteritis; cryptosporidioses; infection by Cryptosporidium; intestinal cryptosporidiosis
Parent terms: is a coccidiosis; is a Parasitic Intestinal Diseases; is a Protozoan Infections, Animal
